# ATXN2L

Organism: Homo sapiens
Source: miEAA, NPInter precursor

microRNAs (6):
hsa-mir-181d, hsa-mir-421, hsa-mir-29c, hsa-mir-1301, hsa-mir-107, hsa-mir-181c
